Relations of Homo sapiens GNAI3 in curated interaction databases, through Pathway Commons

GNAI3 interacts with AAAS (BioGRID) [PMID 26186194]; ACE2 (BioGRID) [PMID 34709727, 36057605]; ACTC1 (BioGRID) [PMID 30890647]; ACVR2A (BioGRID) [PMID 33961781]; ADRB2 (BioGRID) [PMID 23798571]; ADSL (BioGRID) [PMID 27684187]; AGTR2 (HPRD) [PMID 8663053]; AHCY (IntAct) [PMID 28877994]; ALG6 (BioGRID) [PMID 26186194]; ANKRD13B (IntAct/BioGRID) [PMID 26186194, 28514442, 33961781]; ANLN (BioGRID) [PMID 31586073]; API5 (BioGRID) [PMID 27684187]; AR (BioGRID) [PMID 32814769]; ARF6 (BioGRID) [PMID 34079125]; ATG16L1 (BioGRID) [PMID 30196744]; ATP12A (IntAct/BioGRID) [PMID 21988832]; ATP2A3 (IntAct/BioGRID) [PMID 26186194, 28514442, 33961781]; AXL (BioGRID) [PMID 33961781]; BAG3 (BioGRID) [PMID 23824909]; BCKDK (IntAct/BioGRID) [PMID 32707033]; BSG (BioGRID) [PMID 34709727]; BZW1 (BioGRID) [PMID 22863883]; C5AR1 (BioGRID) [PMID 7962171]; CANX (IntAct/BioGRID) [PMID 29568061]; CAPNS1 (BioGRID) [PMID 22863883].
GNAI3 interacts with CAV1 (BioGRID) [PMID 34079125]; CBX1 (IntAct/BioGRID) [PMID 20360068]; CCDC88A (BioGRID) [PMID 21209316, 25187647, 26126266, 26186194]; CCDC88C (BioGRID) [PMID 25416956, 26126266, 32296183]; CCNF (BioGRID) [PMID 33729478, 36114006]; CCNT1 (BioGRID) [PMID 22939629]; CCR5 (HPRD) [PMID 15251452]; CD177 (IntAct) [PMID 21193407]; CD48 (HPRD) [PMID 8650218]; CD55 (BioGRID) [PMID 22939629]; CD59 (HPRD) [PMID 8650218]; CD81 (IntAct/BioGRID) [PMID 30024968, 32900848]; CDC34 (BioGRID) [PMID 29564676]; CDV3 (BioGRID) [PMID 22939629]; CFTR (IntAct) [PMID 26618866, 36012204]; CHMP4B (BioGRID) [PMID 31586073]; CLEC4D (BioGRID) [PMID 34709727]; CLEC4E (BioGRID) [PMID 34709727]; CLPP (BioGRID) [PMID 32628020]; CLTCL1 (IntAct/BioGRID) [PMID 26186194, 28514442, 33961781]; CNR1 (BioGRID/HPRD) [PMID 11168387]; CSNK1G1 (IntAct/BioGRID) [PMID 32707033]; CTSL (BioGRID) [PMID 34709727]; CTTN (IntAct) [PMID 28877994]; CXCR2 (HPRD) [PMID 8316840].
GNAI3 interacts with DCPS (BioGRID) [PMID 29478914]; DCUN1D5 (IntAct/BioGRID) [PMID 26186194, 28514442, 33961781]; DDX39B (BioGRID) [PMID 27684187]; DERL1 (BioGRID) [PMID 34079125]; DPP4 (BioGRID) [PMID 34709727]; DRD2 (HPRD) [PMID 10978845]; DUSP22 (BioGRID) [PMID 27432908]; DUSP6 (BioGRID) [PMID 28675297]; DUSP9 (BioGRID) [PMID 28675297]; DVL1 (BioGRID) [PMID 26126266]; DYNLT1 (BioGRID) [PMID 28718761]; ECT2 (BioGRID) [PMID 31586073]; EDEM1 (BioGRID) [PMID 32423001]; EGFR (BioGRID) [PMID 19401591, 25187647]; EGLN3 (BioGRID) [PMID 26972000]; EIF5 (BioGRID) [PMID 22863883]; ELAVL1 (BioGRID) [PMID 19322201]; EMC1 (BioGRID) [PMID 27342126]; EPHA4 (IntAct/BioGRID) [PMID 35384245]; ESR1 (BioGRID) [PMID 22230296]; ESR2 (BioGRID) [PMID 29509190]; FN1 (IntAct/BioGRID) [PMID 19738201]; FSCN1 (BioGRID) [PMID 31298480]; FURIN (BioGRID) [PMID 34709727]; FZD7 (BioGRID) [PMID 26126266].
GNAI3 interacts with G3BP1 (IntAct) [PMID 34901782]; GAB1 (BioGRID) [PMID 19401591]; GNA11 (HPRD) [PMID 8552586]; GNA12 (HPRD) [PMID 8552586]; GNA13 (HPRD) [PMID 8552586]; GNAI1 (IntAct/BioGRID/HPRD) [PMID 8552586, 22939629, 26186194, 28514442, 33961781]; GNAI2 (IntAct/BioGRID/HPRD) [PMID 8552586, 22939629, 26186194, 28514442, 33961781]; GNAO1 (IntAct/BioGRID/HPRD) [PMID 8552586, 26186194, 28514442, 33961781]; GNAQ (HPRD) [PMID 8552586, 11961076]; GNAS (HPRD) [PMID 8552586]; GNAT2 (IntAct/BioGRID) [PMID 26186194, 28514442, 33961781]; GNB1 (IntAct/BioGRID) [PMID 16371464, 22186894, 22939629, 26126266, 26186194, 28514442 and 2 more]; GNB2 (IntAct/BioGRID) [PMID 16371464, 26186194, 28514442, 33961781]; GNB3 (BioGRID) [PMID 22940628]; GNB4 (IntAct/BioGRID) [PMID 16371464, 26186194, 28514442, 33961781]; GNG10 (IntAct/BioGRID) [PMID 26186194, 28514442, 33961781]; GNG11 (IntAct/BioGRID) [PMID 26186194, 28514442, 33961781]; GNG3 (IntAct) [PMID 17353931]; GNG4 (IntAct/BioGRID) [PMID 26186194, 28514442, 33961781]; GNG5 (IntAct/BioGRID) [PMID 26186194, 28514442, 33961781]; GNG7 (IntAct/BioGRID) [PMID 26186194, 28514442, 33961781]; GPSM1 (IntAct/BioGRID) [PMID 12719437, 21209316, 26186194, 28514442, 33961781]; GPSM2 (IntAct/BioGRID/HPRD) [PMID 12925752, 32296183]; GPSM3 (IntAct/BioGRID) [PMID 21516116, 25416956, 32296183]; GTSE1 (IntAct/BioGRID) [PMID 26496610].
GNAI3 interacts with HASPIN (IntAct/BioGRID) [PMID 32707033]; HDAC6 (BioGRID) [PMID 35676659]; HDLBP (BioGRID) [PMID 36244648]; HNF4A (BIND) [PMID 14988562]; HSPA1A (BioGRID) [PMID 32687490]; HSPA1B (BioGRID) [PMID 32687490]; HSPA5 (BioGRID) [PMID 36042349]; HSPA7 (BioGRID) [PMID 32687490]; HSPA8 (BioGRID) [PMID 32687490]; HTR1A (HPRD) [PMID 8218170]; IFITM1 (BioGRID) [PMID 34709727]; IFITM3 (BioGRID) [PMID 34709727]; KCNK3 (IntAct) [PMID 36012204]; KIF14 (BioGRID) [PMID 31586073]; KIF20A (BioGRID) [PMID 31586073]; KIF23 (BioGRID) [PMID 31586073]; KRAS (BioGRID) [PMID 27684187, 34079125]; LARS1 (BioGRID) [PMID 27684187]; LDHA (BioGRID) [PMID 22863883]; LDHB (BioGRID) [PMID 22863883]; LGALS9 (BioGRID) [PMID 31995728]; LPAR1 (HPRD) [PMID 9600933]; LRRK2 (IntAct/BioGRID) [PMID 31046837]; MAN1B1 (BioGRID) [PMID 33961781]; MAP3K3 (IntAct) [PMID 14743216].
GNAI3 interacts with MAPT (IntAct) [PMID 35063084]; MARCKS (BioGRID) [PMID 34079125]; METTL14 (BioGRID) [PMID 36597993]; MMGT1 (BioGRID) [PMID 27342126]; MTNR1A (IntAct/BioGRID/HPRD) [PMID 10598579, 17215244, 26514267]; MTNR1B (IntAct/BioGRID/HPRD) [PMID 17215244, 26514267]; MYC (BioGRID) [PMID 35013218]; NAPA (IntAct) [PMID 28877994]; NAPG (IntAct) [PMID 28877994]; NBR1 (BioGRID) [PMID 33545068]; NCF2 (BioGRID) [PMID 16782902]; NDC1 (IntAct/BioGRID) [PMID 26186194, 28514442, 33961781]; NGB (HPRD) [PMID 12860983]; NIN (BioGRID) [PMID 28718761]; NMRAL1 (BioGRID) [PMID 31796584]; NPC1 (BioGRID) [PMID 33144569]; NRP1 (BioGRID) [PMID 34709727]; NTRK1 (IntAct/BioGRID) [PMID 25921289, 35384245]; NTRK2 (IntAct/BioGRID) [PMID 35384245]; NUCB1 (BioGRID/HPRD) [PMID 11752444, 21988832]; NUCB2 (BioGRID) [PMID 21988832]; NUPR1 (BioGRID) [PMID 32780723]; NXF1 (BioGRID) [PMID 22658674]; OCRL (IntAct) [PMID 25107275]; OPTN (BioGRID) [PMID 33545068].
GNAI3 interacts with OSBP (BioGRID) [PMID 26186194]; P2RY13 (HPRD) [PMID 11961076]; PAK5 (IntAct/BioGRID) [PMID 32707033]; PAN2 (BioGRID) [PMID 23398456]; PCP2 (IntAct/BioGRID) [PMID 26186194, 28514442, 32296183]; PDGFRA (IntAct/BioGRID) [PMID 35384245]; PGD (BioGRID) [PMID 22863883]; PHF24 (IntAct/BioGRID) [PMID 32296183]; PHGDH (IntAct) [PMID 28877994]; PIK3CA (BioGRID) [PMID 27684187]; PIM3 (IntAct/BioGRID) [PMID 32707033]; PLD4 (BioGRID) [PMID 35007762]; PLD5 (BioGRID) [PMID 35007762]; PLD6 (BioGRID) [PMID 35007762]; PLEKHA7 (IntAct) [PMID 28877994]; PLEKHH3 (BioGRID) [PMID 33961781]; PMAIP1 (BioGRID) [PMID 32913203]; POLR1G (BioGRID) [PMID 34079125]; PRKAR2B (BioGRID) [PMID 22186894]; PSMA1 (IntAct/BioGRID) [PMID 29568061]; PSMD3 (BioGRID) [PMID 26344197]; PTPRU (HPRD) [PMID 16298104]; RAB11B (BioGRID) [PMID 26344197]; RANGAP1 (BioGRID) [PMID 21988832]; RAP1GAP (IntAct/BioGRID) [PMID 26186194, 28514442, 33961781].
GNAI3 interacts with RASA3 (BioGRID) [PMID 18952607]; RDH13 (BioGRID) [PMID 26186194]; RGS10 (BioGRID/HPRD) [PMID 8774883, 11443111]; RGS12 (IntAct/BioGRID/HPRD) [PMID 11387333, 26186194, 28514442, 33961781]; RGS14 (IntAct/BioGRID/HPRD) [PMID 11387333, 21988832, 26186194, 28514442, 32296183, 33961781]; RGS16 (BioGRID/HPRD) [PMID 9079700, 10072511]; RGS17 (IntAct/BioGRID) [PMID 25416956]; RGS18 (BioGRID/HPRD) [PMID 11563974, 11955952]; RGS19 (BioGRID/HPRD) [PMID 8524874, 8986788, 10364213, 16293724]; RGS2 (BioGRID) [PMID 9079700]; RGS20 (HPRD) [PMID 12379657]; RGS3 (BioGRID/HPRD) [PMID 9858594]; RGS5 (BioGRID/HPRD) [PMID 9079700, 11253162]; RGS7 (BioGRID/HPRD) [PMID 10092682]; RHBDF2 (BioGRID) [PMID 33961781]; RHOC (BioGRID) [PMID 31871319]; RHOJ (BioGRID) [PMID 31871319]; RIC8A (IntAct/BioGRID/HPRD) [PMID 12509430, 26186194, 28514442, 33961781]; RIPK3 (IntAct) [PMID 14743216]; RNF4 (BioGRID) [PMID 29180619]; RNF6 (BioGRID) [PMID 27684187]; RPN1 (IntAct) [PMID 28877994]; RPRD1B (IntAct) [PMID 28877994]; RPS6 (BioGRID) [PMID 34079125]; RPSA (IntAct) [PMID 28877994].
GNAI3 interacts with RRBP1 (IntAct) [PMID 28877994]; RSPRY1 (IntAct) [PMID 28877994]; S1PR1 (BioGRID/HPRD) [PMID 8626678]; SAFB (IntAct) [PMID 28877994]; SDC4 (IntAct) [PMID 28877994]; SEC13 (IntAct) [PMID 28877994]; SEC23A (IntAct) [PMID 28877994]; SEC23B (IntAct) [PMID 28877994]; SEC24C (IntAct) [PMID 28877994]; SEH1L (IntAct) [PMID 28877994]; SEMA7A (IntAct) [PMID 28877994]; SEPHS1 (IntAct) [PMID 28877994]; SEPTIN2 (IntAct) [PMID 28877994]; SEPTIN7 (IntAct) [PMID 28877994]; SEPTIN9 (BioGRID) [PMID 30975701]; SERPINH1 (IntAct) [PMID 28877994]; SET (IntAct) [PMID 28877994]; SETD1A (IntAct) [PMID 28877994]; SF1 (IntAct) [PMID 28877994]; SFPQ (IntAct) [PMID 28877994]; SGF29 (IntAct) [PMID 28877994]; SGTA (IntAct) [PMID 28877994]; SH3GL1 (IntAct) [PMID 28877994]; SH3KBP1 (IntAct) [PMID 28877994]; SHKBP1 (IntAct) [PMID 28877994].
GNAI3 interacts with SIK2 (BioGRID) [PMID 33947818]; SIPA1L3 (IntAct) [PMID 28877994]; SLBP (IntAct) [PMID 28877994]; SMN1 (IntAct) [PMID 28877994]; SMN2 (IntAct) [PMID 28877994]; SMTN (IntAct) [PMID 28877994]; SNRNP70 (IntAct) [PMID 28877994]; SNW1 (IntAct) [PMID 28877994]; SNX9 (IntAct) [PMID 28877994]; SORBS1 (IntAct) [PMID 28877994]; SORBS2 (IntAct) [PMID 28877994]; SOX2 (BioGRID) [PMID 34732716]; SOX30 (IntAct/BioGRID) [PMID 21988832]; SPINT1 (IntAct) [PMID 28877994]; SPTAN1 (IntAct) [PMID 28877994]; SPTBN1 (IntAct) [PMID 28877994]; SQSTM1 (IntAct) [PMID 28877994]; SRC (IntAct) [PMID 28877994]; SRRM2 (IntAct) [PMID 28877994]; SRRT (IntAct) [PMID 28877994]; SSR1 (IntAct) [PMID 28877994]; STK3 (IntAct/BioGRID) [PMID 32707033]; STOML2 (IntAct) [PMID 28877994]; STON2 (IntAct) [PMID 28877994]; STT3B (IntAct) [PMID 35384245].
GNAI3 interacts with STX6 (BioGRID) [PMID 34079125]; SYNPO (IntAct/BioGRID) [PMID 26496610]; TBCK (IntAct/BioGRID) [PMID 32707033]; TFCP2 (BioGRID) [PMID 31501420]; TGOLN2 (BioGRID) [PMID 35696571]; TMEM222 (IntAct/BioGRID) [PMID 26186194, 28514442, 33961781]; TMPRSS2 (BioGRID) [PMID 34709727]; TMPRSS4 (BioGRID) [PMID 34709727]; TOP3B (BioGRID) [PMID 34709727]; TRAF6 (IntAct) [PMID 17353931]; TRIM25 (BioGRID) [PMID 29117863]; TRIM28 (BioGRID) [PMID 29955894]; TRIM31 (BioGRID) [PMID 34650049]; TRIM67 (BioGRID) [PMID 36215168]; TSHR (HPRD) [PMID 8552586, 9099903, 17891229]; TUBA1A (IntAct) [PMID 27291054]; TUBB3 (IntAct) [PMID 27291054]; TXNDC5 (BioGRID) [PMID 22863883]; TYRO3 (BioGRID) [PMID 35384245]; UBE2A (BioGRID) [PMID 28031328]; UBE2O (BioGRID) [PMID 36273042]; UBFD1 (BioGRID) [PMID 22863883]; USP11 (BioGRID) [PMID 36490346]; USP33 (BioGRID) [PMID 26186194]; VCAM1 (IntAct) [PMID 22623428].
GNAI3 interacts with VCL (BioGRID) [PMID 22863883]; WDR5 (BioGRID) [PMID 33022573]; XPO1 (BioGRID) [PMID 22863883]; YAP1 (BioGRID) [PMID 31501420]; YWHAH (BioGRID) [PMID 22863883]; YWHAQ (BioGRID) [PMID 22863883]; ZBTB18 (IntAct) [PMID 35800763]; ZDHHC5 (IntAct) [PMID 31402609]; ZRANB1 (BioGRID) [PMID 35944360].